# MP_DECREASED_LIPID_LEVEL

Organism: Mus musculus
Source: MSigDB 2026.2.Mm, Mammalian Phenotype Ontology

reduction in the concentrations of fat-soluble substances (molecules composed of carbon and hydrogen and are characteristically insoluble in water) in the body

Members (720):
Aak1 Abca1 Abca7 Abca8b Abcb11 Abcb4 Abcc4 Abcc6 Abcd3 Abcg5 Abcg8 Abhd14a Abhd15 Abhd5 Abhd6 Abhd8 Acacb Acads Acbd3 Acbd5 Acer1 Acot11 Acot13 Acsbg1 Acsl5
Actb Adck2 Adgrf5 Adipor2 Adra1b Aebp1 Agmo Agpat2 Agrp Agtr2 Ahrr Ahsg Akap7 Akap9 Akt1 Akt2 Aldh2 Aldoc Alox5 Alox5ap Amacr Angptl3 Angptl4 Angptl8 Anp32b
Anxa3 Ap4e1 Apoa1 Apoa2 Apoa4 Apob Apobec1 Apoc2 Apoc3 Apoc4 Apoe Apof Apol6 Apom Aqp3 Aqp7 Arhgap22 Arhgef4 Arrdc3 Arv1 Asxl1 Atad2b Atad3a Atg4b Atp10a
Atp13a3 Atp8b1 Baat Bag3 Baz1b Bbs12 Bbs5 Bcat2 Bcorl1 Becn1 Bend7 Bhlhe40 Bhmt Bloc1s2 Bmal1 Bpnt1 Brd7 Bscl2 Btbd16 Bzw2 C1qtnf1 C1qtnf12 C1qtnf2 C1qtnf5 C2cd4b
C2cd5 C3 C3ar1 C5ar1 Cacna1b Cacna2d3 Camsap3 Cap2 Cat Cav1 Cbl Cblif Cbx6 Cc2d1b Ccdc3 Ccdc92 Ccl2 Ccny Cd36 Cd44 Cdk12 Cdk15 Cdkal1 Ceacam16 Ceacam2
Cebpb Celf4 Cenph Cenpo Ces1d Ces1g Ces2a Chd7 Chn1 Chrm3 Cibar1 Cidea Cideb Cidec Cisd2 Clcn1 Cldn12 Cldn19 Cldn23 Clps Cnot3 Cnpy2 Col11a2 Col18a1 Copg1
Cracdl Crbn Creb3 Crebbp Crhr2 Crispld2 Crtc3 Csmd3 Csnk2a2 Ctf1 Ctsa Cxcl14 Cyb561 Cyb5d1 Cygb Cyp11b1 Cyp27a1 Cyp2c70 Cyp4b1 Cyp4f18 Cyp4f39 Cyp8b1 Cyth3 D630045J12Rik Dbn1
Dbnl Dcun1d3 Ddx51 Defb14 Degs2 Dennd5b Dgat1 Dgat2 Dhcr24 Dhcr7 Dhtkd1 Dhx40 Diaph3 Dio1 Dip2b Dll1 Dmxl2 Dnajc15 Dnmt3a Dop1b Dpp9 Dpy19l3 Dusp1 Dusp16 Dusp26
Dusp7 Dym Dync1i2 Ehd2 Eif4e3 Elk4 Elmod1 Elovl2 Elovl6 Emcn Emid1 Enam Enc1 Ensa Entpd1 Entpd5 Epb41l5 Eps8l2 Esco1 Etv6 Fa2h Fabp1 Fabp2 Fabp3 Fabp4
Fabp6 Fabp7 Fads1 Fads2 Fads3 Fam117b Fam161a Fam234b Fam83g Far2 Farp2 Fbf1 Fbxo10 Fbxo41 Ffar1 Ffar3 Fgd5 Fgf21 Fgf23 Fgl1 Fhip2b Fhl1 Fmo5 Foxa1 Foxa3
Foxo1 Foxo6 Fto G0s2 G6pc2 G6pc3 Galnt2 Gatm Gba1 Gc Gcgr Gda Ghr Gk Gm45837 Gm5134 Gna11 Gnas Gpam Gpat3 Gpihbp1 Gpld1 Gpr146 Gpr82 Gramd1c
Grhl3 Grin2d Grin3b Gsk3a Gstk1 Gt(ROSA)26Sor Gulo Gusb Gys2 Hacl1 Hells Helz2 Hfe Hif1an Hint2 Hkdc1 Hnf4a Hnrnpab Hpn Hr Hsd11b1 Hsd3b7 Hspb3 Htr2c Ide
Igf2bp2 Igfbp3 Iigp1c Il10 Il17rc Il1rn Il2ra Ilrun Inpp5k Inppl1 Ins2 Insig1 Irf8 Irs1 Itprid2 Jak1 Jakmip3 Jund Kat2b Kcne3 Kics2 Kif26b Kiss1r Kit Klb
Kpna1 Krt7 Krtap17-1 Lacc1 Lactb Larp1 Lcat Ldha Ldlr Lep Lepr Leprot Lgals12 Lif Lima1 Lipa Lipe Llgl2 Lmna Lmod3 Lncenc1 Lnpep Lpar3 Lpcat3 Lpin1
Lpin2 Lpin3 Lpl Lpp Lrig3 Lrp6 Lrrfip1 Ltbp1 Lyn Lypla1 Lyplal1 Macroh2a2 Malrd1 Mapk8ip1 Marchf9 Mark2 Mark4 Mboat7 Mbp Mbtps1 Mc3r Mettl6 Mfsd1 Mfsd2a Mfsd2b
Mgat4b Mgll Mia2 Micos13 Mier1 Miga2 Mindy1 Mir122 Mir22 Mlxipl Mmp8 Mogat2 Morc2a Mpc2 Mpzl3 Mstn Mta1 Mta3 Mtarc1 Mtfmt Mtor Mttp Myh7b Mysm1 Myzap
Nab2 Ncald Ncf1 Ncoa3 Ndst3 Ndufa1 Ndufs1 Negr1 Nemf Nepn Nes Nfic Nfkbid Ngdn Nipa1 Nipal4 Nkx2-3 Nos3 Npc1 Npc1l1 Npcd Nr0b2 Nr1d1 Nr1h4 Nr2c2
Nr5a2 Nrxn1 Nsf Nsun2 Nuak2 Nucks1 Nxph4 Olah Optn Or4m1 Orai1 Osbpl11 Osm Ostm1 Otud7b P2rx7 P2ry13 Pabpc4 Padi4 Pah Pak6 Palb2 Palm Pank1 Parvb
Pax7 Pbx3 Pcdh15 Pcdhb13 Pck1 Pck2 Pcmt1 Pcsk5 Pcsk9 Pctp Pde10a Pde1a Pdgfra Pdia6 Peak1 Peds1 Pemt Pex1 Pex10 Pex2 Pex3 Pex7 Pfas Pgam5 Pgrmc1
Phex Phkb Phyh Pigh Pik3cb Pik3r1 Pitpna Pitpnm1 Pitx3 Pklr Pkn2 Pla2g12b Pla2g2d Plaat1 Plaat3 Plekhf2 Plin2 Plin4 Plin5 Plp1 Plpp6 Pltp Plvap Pmch Pmepa1
Pnlip Pnpla1 Pnpla2 Pnpla7 Pnpla8 Pon2 Pon3 Por Ppard Pparg Ppargc1a Ppargc1b Ppm1l Ppp1r3b Ppp2r5c Ppp5c Prdx3 Prep Prkab1 Prkag2 Prkar2b Prkcd Prkg1 Psg20 Psph
Ptcd3 Ptgdr2 Ptges Ptges3 Ptgir Ptgis Ptgs1 Ptgs2 Ptpn1 Ptpn11 Pycr1 Pycr2 Pygl Rab30 Rab33b Rab36 Rab3gap2 Rab5a Rab5c Rad1 Ralgapa2 Rapgef3 Rarres2 Rbpj Reep1
Resp18 Retn Rfc1 Rgp1 Rilpl2 Rint1 Rnf10 Rnf130 Rnf169 Rnf180 Rnf7 Rock2 Rora Rpa1 Rpia Rpn2 Rundc1 Saa3 Sag Samd1 Samd4 Sar1b Sc5d Scd1 Scd2
Scp2 Scube3 Sec14l2 Sec16b Sec24a Serac1 Serpine1 Sertad2 Setbp1 Setd1a Setmar Sgms1 Sgms2 Sgo1 Sh3tc1 Sidt2 Sik1 Sik3 Sirt7 Sis Ska2 Slain2 Slc13a5 Slc16a2 Slc22a18
Slc25a21 Slc25a24 Slc27a5 Slc29a3 Slc2a4 Slc35f6 Slc38a2 Slc51a Slc5a10 Slc6a3 Slurp1 Slurp2 Smc5 Smc6 Snf8 Snorc Snrk Snx10 Snx12 Snx5 Soat2 Socs2 Sorbs1 Sorbs2 Sox17
Sox21 Spart Spns2 Spp1 Sptbn1 Sra1 Srebf1 Srebf2 St18 Stard10 Stard4 Stat6 Susd6 Syk Synrg Taco1 Tagap1 Tars3 Tbc1d10a Tbc1d22a Tbl1xr1 Tchp Tcirg1 Tecr Tex261
Them5 Thrb Thrsp Tial1 Tlr2 Tlr4 Tm6sf2 Tmem167 Tmem203 Tmem248 Tmem41b Tmem42 Tmem68 Tmem87a Tmprss15 Tnf Tnfsf4 Tnik Tnip1 Tnks Tox Tpgs2 Trib2 Trim56 Trim8
Trmt1 Trmt10a Ttbk1 Ttc28 Ttc39b Tuft1 Txndc5 Tyk2 Tysnd1 Ubash3a Ube2b Ube2d1 Ube3b Ubr1 Ucp1 Ucp3 Umod Uox Usp20 Uts2 Vil1 Vkorc1l1 Wac Wdr27 Wdr45
Wdr47 Wdtc1 Wnt4 Wrap53 Wrnip1 Wwox Xbp1 Ywhab Zbtb22 Zbtb32 Zfand6 Zfp182 Zfp558 Zfp697 Zfp704 Zfp715 Zfp750 Zfp787 Zfp84 Zzef1

Exact source: MP:0014461
